microtubule cytoskeleton organization involved in mitosis
Homo sapiens, Gene Ontology annotations

Any microtubule cytoskeleton organization that is involved in mitosis.

Identifier: GO:1902850
Synonyms: microtubule cytoskeleton organisation involved in mitosis; microtubule dynamics involved in mitosis
Parent terms: is a microtubule cytoskeleton organization; is a mitotic cell cycle process
Child terms with annotated genes: mitotic spindle organization (105); establishment of mitotic spindle localization (37)
Aspect: biological process
Evidence codes: IDA direct assay; IMP mutant phenotype

Genes annotated directly (4):
- CDK1 (cyclin dependent kinase 1): involved in, IDA PMID:10791892
- TACC3 (transforming acidic coiled-coil containing protein 3): involved in, IMP PMID:23532825
- SETD2 (SET domain containing 2, histone lysine methyltransferase): involved in, IDA PMID:27518565
- CCDC66 (coiled-coil domain containing 66): involved in, IMP PMID:35849559

Further genes annotated to more specific terms (132):
- GPSM2 (G protein signaling modulator 2)
- CLTC (clathrin heavy chain)
- ESPL1 (extra spindle pole bodies like 1, separase)
- EML1 (EMAP like 1)
- KPNB1 (karyopherin subunit beta 1)
- TACC2 (transforming acidic coiled-coil containing protein 2)
- CLTA (clathrin light chain A)
- MAP10 (microtubule associated protein 10)
- DCTN2 (dynactin subunit 2)
- DYNC1H1 (dynein cytoplasmic 1 heavy chain 1)
- RMDN1 (regulator of microtubule dynamics 1)
- STIL (STIL centriolar assembly protein)
- CLASP2 (cytoplasmic linker associated protein 2)
- GOLGA2 (golgin A2)
- MZT1 (mitotic spindle organizing protein 1)
- HTT (huntingtin)
- SAPCD2 (suppressor APC domain containing 2)
- CENPE (centromere protein E)
- ENKD1 (enkurin domain containing 1)
- TUBG2 (tubulin gamma 2)
- ABRAXAS1 (abraxas 1, BRCA1 A complex subunit)
- NDEL1 (nudE neurodevelopment protein 1 like 1)
- CENPA (centromere protein A)
- SPDL1 (spindle apparatus coiled-coil protein 1)
- RACGAP1 (Rac GTPase activating protein 1)
- UHRF1 (ubiquitin like with PHD and ring finger domains 1)
- CCNB1 (cyclin B1)
- CDK5RAP2 (CDK5 regulatory subunit associated protein 2)
- INSC (INSC spindle orientation adaptor protein)
- PLK1 (polo like kinase 1)
- TPX2 (TPX2 microtubule nucleation factor)
- ANKFN1 (ankyrin repeat and fibronectin type III domain containing 1)
- KIF23 (kinesin family member 23)
- MAP4 (microtubule associated protein 4)
- NSFL1C (NSFL1 cofactor)
- DCTN6 (dynactin subunit 6)
- PCNT (pericentrin)
- BIRC5 (baculoviral IAP repeat containing 5)
- PLK2 (polo like kinase 2)
- FAM110A (family with sequence similarity 110 member A)
- PRICKLE1 (prickle planar cell polarity protein 1)
- CLASP1 (cytoplasmic linker associated protein 1)
- CEP192 (centrosomal protein 192)
- KIF15 (kinesin family member 15)
- CLTB (clathrin light chain B)
- MAP1S (microtubule associated protein 1S)
- PRC1 (protein regulator of cytokinesis 1)
- NUDC (nuclear distribution C, dynein complex regulator)
- CEP126 (centrosomal protein 126)
- KANSL1 (KAT8 regulatory NSL complex subunit 1)
- ZW10 (zw10 kinetochore protein)
- GPSM1 (G protein signaling modulator 1)
- TACC1 (transforming acidic coiled-coil containing protein 1)
- NDE1 (nudE neurodevelopment protein 1)
- KIF4B (kinesin family member 4B)
- UBXN2B (UBX domain protein 2B)
- NUF2 (NUF2 component of NDC80 kinetochore complex)
- CDKL5 (cyclin dependent kinase like 5)
- KAT5 (lysine acetyltransferase 5)
- SUN2 (Sad1 and UNC84 domain containing 2)
- AURKB (aurora kinase B)
- BCCIP (BRCA2 and CDKN1A interacting protein)
- KIF11 (kinesin family member 11)
- ILK (integrin linked kinase)
- DCTN1 (dynactin subunit 1)
- SMC3 (structural maintenance of chromosomes 3)
- STAG1 (STAG1 cohesin complex component)
- SBDS (SBDS ribosome maturation factor)
- GNAI1 (G protein subunit alpha i1)
- SPICE1 (spindle and centriole associated protein 1)
- MAPRE1 (microtubule associated protein RP/EB family member 1)
- AURKA (aurora kinase A)
- ZNF207 (zinc finger protein 207)
- CFAP100 (cilia and flagella associated protein 100)
- ARHGEF2 (Rho/Rac guanine nucleotide exchange factor 2)
- HDAC3 (histone deacetylase 3)
- DLGAP5 (DLG associated protein 5)
- TUBG1 (tubulin gamma 1)
- KIF4A (kinesin family member 4A)
- CKAP5 (cytoskeleton associated protein 5)
- NUSAP1 (nucleolar and spindle associated protein 1)
- CEP57L1 (centrosomal protein 57 like 1)
- KIF3B (kinesin family member 3B)
- TBCE (tubulin folding cofactor E)
- NEK6 (NIMA related kinase 6)
- STMN1 (stathmin 1)
- CENPH (centromere protein H)
- PLK3 (polo like kinase 3)
- ABRAXAS2 (abraxas 2, BRISC complex subunit)
- KIFC1 (kinesin family member C1)
- NUMA1 (nuclear mitotic apparatus protein 1)
- INPPL1 (inositol polyphosphate phosphatase like 1)
- INTS13 (integrator complex subunit 13)
- MISP (mitotic spindle positioning)
- CEP57 (centrosomal protein 57)
- AFG2B (AAA ATPase AFG2B)
- AAAS (aladin WD repeat nucleoporin)
- TNKS (tankyrase)
- PLK5 (polo like kinase 5 (inactive))
- PIBF1 (progesterone immunomodulatory binding factor 1)
- GJA1 (gap junction protein alpha 1)
- CDCA8 (cell division cycle associated 8)
- SPC25 (SPC25 component of NDC80 kinetochore complex)
- SPAST (spastin)
- NDC80 (NDC80 kinetochore complex component)
- RANGRF (RAN guanine nucleotide release factor)
- RCC1 (regulator of chromosome condensation 1)
- WRAP73 (WD repeat containing, antisense to TP73)
- KANSL3 (KAT8 regulatory NSL complex subunit 3)
- VCP (valosin containing protein)
- EFHC1 (EF-hand domain containing 1)
- INCENP (inner centromere protein)
- RAN (RAN, member RAS oncogene family)
- PKHD1 (PKHD1 ciliary IPT domain containing fibrocystin/polyductin)
- TTK (TTK protein kinase)
- ITGB1 (integrin subunit beta 1)
- CCDC61 (coiled-coil domain containing 61)
- AURKC (aurora kinase C)
- DYNLT1 (dynein light chain Tctex-type 1)
- KIF2A (kinesin family member 2A)
- MAP9 (microtubule associated protein 9)
- RHOA (ras homolog family member A)
- PAFAH1B1 (platelet activating factor acetylhydrolase 1b regulatory subunit 1)
- FLNA (filamin A)
- SMC1A (structural maintenance of chromosomes 1A)
- PTPA (protein phosphatase 2 phosphatase activator)
- RAB11A (RAB11A, member RAS oncogene family)
- STAG2 (STAG2 cohesin complex component)
- CHEK2 (checkpoint kinase 2)
- ARHGEF10 (Rho guanine nucleotide exchange factor 10)
- WDR62 (WD repeat domain 62)
- LSM14A (LSM14A mRNA processing body assembly factor)
